Cell type: CD8+ T cell, Lung, Lung Cancer
Species: Mus musculus
Database: CellMarker 2.0
Cell Ontology: CL:0000625
Papers: Lack of CD11 + T cell effector differentiation during priming mediates checkpoint blockade resistance in non-small cell lung cancer. Science immunology 2021 (PMID 34714687) | Picturing of the Lung Tumor Cellular Composition by Multispectral Flow Cytometry. Frontiers in immunology 2022 (PMID 35145525)
Tissue: Lung
Condition: Lung Cancer

Marker genes (9):
- Cd160 (CD160 antigen): experiment (PMID 34714687)
- Cd3e (CD3 antigen, epsilon polypeptide): reported as CD3; experiment (PMID 35145525)
- CD8: experiment (PMID 35145525)
- Havcr2 (hepatitis A virus cellular receptor 2): experiment (PMID 34714687)
- Lag3 (lymphocyte-activation gene 3): experiment (PMID 34714687)
- Ptprc (protein tyrosine phosphatase receptor type C): experiment (PMID 35145525)
- Thy1 (thymus cell antigen 1, theta): reported as CD90; experiment (PMID 35145525)
- Tnfrsf4 (tumor necrosis factor receptor superfamily, member 4): experiment (PMID 34714687)
- Tnfrsf9 (tumor necrosis factor receptor superfamily, member 9): experiment (PMID 34714687)
